# positive regulation of mitotic sister chromatid segregation

Organism: Bos taurus
Source: Gene Ontology annotations
Aspect: biological process
Evidence codes: IEA electronic annotation; ISS sequence or structural similarity

Any process that starts or increases the frequency, rate or extent of sister chromatid segregation during mitosis.

Genes annotated directly (2):
- AURKB (aurora kinase B): involved in, IEA; ISS
- KAT5 (lysine acetyltransferase 5): involved in, IEA

Further genes annotated to more specific terms (2):
SKA1, SKA3

Identifier: GO:0062033
Parent terms: is a regulation of mitotic sister chromatid segregation; is a positive regulation of chromosome segregation; is a positive regulation of chromosome organization
Regulates: positively regulates mitotic sister chromatid segregation
Child terms with annotated genes: negative regulation of mitotic spindle assembly checkpoint signaling (2)
